Gene set: FXR (part 1 of 2)
Species: Homo sapiens
Database: Harmonizome dataset MotifMap Predicted Transcription Factor Targets
Description: nuclear receptor subfamily 1, group H, member 4. This gene encodes a ligand-activated transcription factor, which shares structural features in common with nuclear hormone receptor family, such as a DNA-binding domain that targets the receptor to specific DNA sequences, and a ligand-binding domain, which interacts directly with the ligand and contains a ligand-dependent transcriptional activation domain. This protein functions as a receptor for bile acids, and when bound to bile acids, regulates the expression of genes involved in bile acid synthesis and transport. Alternatively spliced transcript variants encoding different isoforms have been described for this gene. [provided by RefSeq, Aug 2011] (NCBI Entrez Gene Database, 9971)
Set type: transcription factor
Association: target gene-transcription factor associations predicted using known transcription factor binding site motifs
Measurement: association by computational motif search

Genes (4681):
AA06, AAGAB, AANAT, AARSD1, AASDH, ABAT, ABCA1, ABCA13, ABCA3, ABCA4, ABCA8, ABCB6, ABCC1, ABCC10, ABCC3, ABCC5, ABCC6, ABCD3, ABCF1, ABCG4, ABCG5, ABCG8, ABHD1, ABHD12, ABHD16A,
ABHD16B, ABHD17C, ABHD18, ABHD4, ABHD6, ABHD8, ABI3, ABL1, ABLIM1, ABLIM3, ABRACL, ABTB3, ACAA1, ACACB, ACAD8, ACAD9, ACADVL, ACAN, ACAP3, ACD, ACE, ACER2, ACOT1, ACOT11, ACOT4,
ACOT7, ACOT8, ACOXL, ACP2, ACP4, ACP5, ACR, ACSF2, ACSL1, ACSL6, ACSS3, ACTA2, ACTBL2, ACTL10, ACTL7A, ACTN1, ACTN2, ACTR10, ACTR2, ACTR3, ACTR8, ACVR1B, ADA2, ADAD1, ADAM11,
ADAM33, ADAMTS12, ADAMTS14, ADAMTS17, ADAMTS3, ADAMTS8, ADAMTS9, ADAMTSL1, ADAMTSL2, ADAMTSL3, ADCK1, ADCY10P1, ADCY2, ADCY4, ADCY5, ADCYAP1, ADCYAP1R1, ADD3, ADGRA2, ADGRD2, ADGRF5, ADGRG1, ADGRG5, ADGRL2, ADGRL4,
ADHFE1, ADIPOR2, ADORA1, ADORA2A-AS1, ADORA3, ADPRM, ADRA1A, ADRA1D, ADSL, ADTRP, AFAP1L1, AFDN, AFG1L, AFG2A, AGAP3, AGBL1, AGER, AGO1, AGO2, AGPAT4, AGPAT5, AGPS, AGTR1, AHCYL1, AHCYL2,
AHDC1, AHI1, AHNAK, AHSP, AIFM1, AIFM3, AIM2, AIPL1, AIRIM, AIRN, AJAP1, AK5, AKAP1, AKAP10, AKAP3, AKAP8L, AKNA, AKR1A1, AKR1B1, AKT2, AKT3, ALCAM, ALDH1B1, ALDH1L1, ALDH1L1-AS1,
ALDH3A1, ALDH3B1, ALDH4A1, ALDH9A1, ALDOC, ALG14, ALG2, ALG3, ALG6, ALG9, ALMS1, ALOX12, ALOXE3, ALPI, ALYREF, AMDHD2, AMH, AMPD2, ANAPC1, ANAPC13, ANG, ANGPT1, ANGPTL2, ANGPTL8, ANK2,
ANKFY1, ANKRD11, ANKRD13B, ANKRD13D, ANKRD16, ANKRD28, ANKRD33B, ANKRD36BP1, ANKRD42, ANKRD52, ANKRD6, ANKS3, ANKS6, ANO1, ANO4, ANO8, ANP32A, ANTXR1, ANTXR2, ANXA2, ANXA6, AOAH-IT1, AOC3, AOPEP, AP1G2,
AP2A1, AP2M1, AP3B1, AP4B1-AS1, APBA2, APBA3, APBB1, APBB3, APLF, APLN, APLP2, APOB, APOBR, APOC3, APOD, APOE, APOF, APOLD1, APPL1, APPL2, AQP1, AQP11, AR, ARAP1, AREL1,
ARF5, ARFGEF1, ARFIP2, ARGLU1, ARHGAP1, ARHGAP10, ARHGAP15, ARHGAP18, ARHGAP19-SLIT1, ARHGAP23, ARHGAP24, ARHGAP27, ARHGAP31, ARHGAP33, ARHGAP4, ARHGAP42, ARHGAP44, ARHGAP45, ARHGAP6, ARHGAP9, ARHGEF10L, ARHGEF11, ARHGEF15, ARHGEF19, ARHGEF2,
ARHGEF26, ARHGEF28, ARHGEF33, ARHGEF4, ARHGEF9, ARID2, ARID3A, ARID3B, ARID3C, ARID4A, ARID4B, ARL13A, ARL2-SNX15, ARL6IP4, ARMC5, ARMCX3, ARMH1, ARMH3, ARMS2, ARNT2, ARPC1A, ARPC1B, ARPP21, ARRDC1, ARSG,
ARTN, ASAH1, ASAP1, ASAP3, ASB12, ASB15, ASB18, ASB3, ASB4, ASCC2, ASCC3, ASCL3, ASF1B, ASIC1, ASIC4, ASPNAT, ASS1, ASTE1, ASXL2, ASXL3, ATF3, ATG14, ATG3, ATG5, ATG9B,
ATL3, ATN1, ATP10D, ATP13A3-DT, ATP13A4, ATP13A5, ATP1A2, ATP1B1, ATP1B2, ATP2A1, ATP2A2, ATP2B1-AS1, ATP2B4, ATP2C1, ATP4A, ATP5F1C, ATP5PB, ATP5PO, ATP6AP1, ATP6V0A1, ATP6V0C, ATP6V0E1, ATP6V1A, ATP6V1B1, ATP6V1C1,
ATP6V1G1, ATP8A2, ATP8B1, ATPAF2, ATRIP, ATXN1, ATXN1L, ATXN7, ATXN7L1, AUTS2, AVPR1A, AVPR2, AWAT1, AXL, AZI2, B3GALT1, B3GNT5, B4GALNT3, B4GALT1, BACH1, BACH2, BAIAP2L1, BAIAP2L2, BAMBI, BANF1,
BANF2, BANK1, BARD1, BARX2, BATF, BAZ2B, BBLN, BBS9, BCAP31, BCAR3, BCAS3, BCKDHA, BCKDK, BCL2L1, BCL2L13, BCL2L2, BCL2L2-PABPN1, BCORL1, BCR, BCS1L, BDKRB1, BDNF, BEST2, BFSP2, BHLHA15,
BHLHE40, BICD1, BICDL1, BICDL2, BICRA, BIVM, BLK, BLM, BLOC1S6, BLTP1, BLTP3A, BMAL1, BMF, BMP2K, BMP7, BMPR1A, BMPR1B, BOC, BOLA3-DT, BOP1, BORCS8, BPESC1, BPIFA2, BPIFB1, BPIFB2,
BPIFB4, BPTF, BRAT1, BRD2, BRD3, BRD4, BRIX1, BRS3, BSCL2, BSN, BSN-DT, BSND, BSPRY, BTBD19, BTBD3, BTNL2, BZW2, C10orf62, C10orf67, C10orf90, C11orf42, C11ORF48, C11orf68, C12orf56, C14orf119,
C14orf132, C15orf61, C16orf90, C17orf100, C19orf44, C19orf67, C1D, C1orf174, C1orf21, C1orf210, C1orf54, C1orf74, C1QL2, C1QTNF7, C1R, C2, C20orf141, C20orf144, C20orf173, C21orf91, C21orf91-OT1, C22orf23, C22orf39, C2CD2, C2CD4B,
C2CD4D, C2orf68, C2orf80, C3orf49, C3orf52, C3orf80, C4A, C4BPA, C4BPB, C4B_2, C5, C5orf15, C5orf34, C6orf136, C6orf58, C7orf57, C8B, C8orf74, C8orf82, C9orf152, C9orf43, C9orf72, C9orf85, CA2, CA4,
CA9, CABLES1, CABLES2, CABP7, CABYR, CACNA1B, CACNA1C, CACNA1C-AS4, CACNA1C-IT3, CACNA1E, CACNA1G, CACNA1G-AS1, CACNA1S, CACNA2D2, CACNA2D3, CACNA2D3-AS1, CACNB1, CACNB2, CACNB4, CACNG5, CACTIN, CACYBP, CADM1, CADPS2, CAGE1,
CALCA, CALCB, CALCOCO2, CALD1, CALHM2, CALR, CALU, CAMK2G, CAMKK1, CAMKK2, CAMKV, CAMP, CAMTA1, CAMTA2, CAND1, CAPN11, CAPN13, CAPN14, CAPN2, CAPN5, CAPZA2, CARD14, CARD19, CARMIL1, CARMIL2,
CARNMT1, CARS1, CASK, CASKIN2, CASP2, CASP7, CASQ1, CAST, CASTOR1, CASZ1, CATSPER1, CATSPER3, CATSPER4, CAV3, CAVIN2, CAVIN3, CBFA2T2, CBL, CBLIF, CBR1, CC2D1B, CC2D2A, CCDC106, CCDC13, CCDC13-AS1,
CCDC134, CCDC136, CCDC149, CCDC150, CCDC152, CCDC159, CCDC169-SOHLH2, CCDC179, CCDC180, CCDC190, CCDC196, CCDC197, CCDC198, CCDC27, CCDC28B, CCDC40, CCDC43, CCDC47, CCDC51, CCDC70, CCDC73, CCDC81, CCDC88A, CCDC88B, CCDC88C,
CCDC89, CCDC9, CCDC91, CCDC9B, CCER1, CCL14, CCL15-CCL14, CCL21, CCL22, CCL3, CCL4L2, CCL8, CCN2, CCN3, CCNB3, CCND2, CCNE1, CCNH, CCNJ, CCNO, CCNP, CCNYL1, CCR5, CCR6, CCRL2,
CCS, CCSER1, CD151, CD180, CD1D, CD247, CD248, CD300C, CD300E, CD300LB, CD36, CD3D, CD3G, CD4, CD40LG, CD44, CD48, CD53, CD68, CD69, CD81, CD8B, CD96, CDADC1, CDC14B,
CDC25B, CDC42BPB, CDC42EP1, CDC42EP3, CDC42P3, CDC6, CDCA2, CDCA3, CDH13, CDH19, CDH20, CDH22, CDH24, CDH26, CDH5, CDH8, CDHR1, CDHR3, CDHR5, CDIN1, CDK1, CDK13, CDK14, CDK16, CDK18,
CDK3, CDK5, CDK5R2, CDK7, CDKL5, CDKN1A, CDKN2AIP, CDKN2B, CDR2L, CDR3, CDS1, CDS2, CDYL, CEACAM1, CEACAM16, CEBPA, CEBPB, CEL, CELA1, CELF2, CELF4, CELP, CEND1, CENPB, CENPE,
CENPM, CENPQ, CEP104, CEP112, CEP128, CEP15, CEP164, CEP250, CEP290, CEP41, CEP63, CEP68, CEP76, CEP89, CEP95, CEPT1, CERCAM, CERS5, CES4A, CETN2, CFAP157, CFAP20DC, CFAP276, CFAP298, CFAP47,
CFAP65, CFAP70, CFAP97D1, CFB, CFD, CFHR4, CGA, CGN, CGNL1, CHAC2, CHAT, CHCHD1, CHCHD10, CHCHD3, CHD2, CHD3, CHD6, CHD7, CHD9, CHEK2, CHGA, CHGB, CHI3L1, CHKB, CHMP1B,
CHMP2A, CHMP5, CHN2, CHPT1, CHRDL2, CHRM2, CHRM3, CHRM4, CHRNA1, CHRNA5, CHRNB1, CHST1, CHST10, CHST11, CHST4, CHST7, CHSY3, CHTF18, CIAPIN1, CIB1, CIB2, CIB4, CIC, CIMAP2, CIMIP2A,
CIMIP2C, CIMIP6, CINP, CISH, CIT, CITED1, CITED2, CIZ1, CKAP2, CKB, CKLF, CKLF-CMTM1, CKMT1A, CKMT1B, CKMT2, CLASP1, CLCC1, CLCN3, CLCN4, CLCN6, CLCNKA, CLDN10-AS1, CLDN11, CLDN12, CLDN14,
CLDN17, CLDN2, CLDN24, CLDN4, CLDND2, CLEC11A, CLEC18C, CLEC1A, CLEC2L, CLEC3B, CLEC4G, CLIC2, CLIC4, CLIC5, CLIP1, CLIP3, CLIP4, CLK3, CLLU1-AS1, CLN3, CLSTN2, CLTB, CLTC, CLUH, CLUL1,
CLVS1, CLXN, CMA1, CMC1, CMKLR2, CMTM7, CNBD2, CNGA3, CNMD, CNNM2, CNOT12, CNOT3, CNTF, CNTFR, CNTLN, CNTN1, CNTN2, CNTN4-AS2, CNTN5, CNTNAP4, CNTNAP5, CNTROB, COA1, COA3, COBLL1,
COL11A2, COL14A1, COL18A1, COL18A1-AS2, COL1A2, COL20A1, COL23A1, COL24A1, COL25A1, COL27A1, COL28A1, COL2A1, COL3A1, COL6A1, COL6A4P1, COL6A4P2, COL6A6, COL8A1, COL9A3, COMP, COMTD1, COP1, COPE, COPS7A, COPS7B,
COPZ1, COPZ2, COQ2, COQ4, COQ7, COQ8A, COQ9, CORIN, CORO1A, CORO1B, CORO1C, CORO2B, CORO6, CORO7-PAM16, COX10, COX4I2, COX5B, COX6A1, COX7A2L, COX7B, CP, CPA3, CPA5, CPB1, CPED1,
CPNE2, CPNE9, CPO, CPSF1, CPT1C, CPXM2, CRABP2, CRAT, CRB2, CREB1, CREB3L1, CREB3L3, CREB5, CREBL2, CRIP1, CRNDE, CRNN, CROCC, CRTAC1, CRTAM, CRTC3, CRY2, CRYBA4, CRYBB3, CRYBG2,
CRYGN, CRYGS, CRYZ, CRYZL1, CSAD, CSDE1, CSF2, CSH2, CSNK1D, CSNK2B, CSRNP1, CSRNP3, CST11, CST6, CST8, CSTA, CTH, CTIF, CTNNA1, CTNNB1, CTNNBIP1, CTNNBL1, CTNS, CTSW, CTTN,
CTXN3, CUEDC1, CUL2, CUL4A, CUL9, CUTA, CUX1, CUX2, CX3CL1, CXADR, CXCL12, CXCR5, CXCR6, CXorf38, CYBC1, CYC1, CYLD, CYMP, CYP11A1, CYP19A1, CYP1A1, CYP1A2, CYP26A1, CYP26C1, CYP2B6,
CYP2E1, CYP2F1, CYP2S1, CYP2U1, CYP4B1, CYP4X1, CYP7B1, CYSLTR2, DAAM2, DAB1, DAB2IP, DACT1, DAND5, DAPK1, DAPK2, DAZAP2, DBH-AS1, DBI, DBN1, DBNDD1, DBNDD2, DBT, DCAF16, DCAF5, DCAF6,
DCAF7, DCAKD, DCBLD1, DCD, DCDC1, DCK, DCLK1, DCP1B, DCSTAMP, DCX, DCXR, DDA1, DDB1, DDB2, DDHD2, DDI2, DDIT4, DDR1, DDX10, DDX11, DDX12P, DDX17, DDX18, DDX31, DDX39A,
DDX3X, DDX41, DDX42, DDX55, DDX56, DEFB116, DEFB121, DEFB124, DEFB133, DELEC1, DENND1A, DENND2D, DENND3, DENND4C, DENND5B, DENND5B-AS1, DEPDC5, DEPDC7, DES, DESI1, DGAT2, DGCR8, DGKB, DGKD, DGKE,
DGKZ, DGLUCY, DHDDS, DHRS11, DHRS3, DHRS7C, DHRS9, DHX32, DHX34, DHX35, DIAPH1, DICER1, DIDO1, DIMT1, DIO2-AS1, DIPK2A, DIS3L2, DISC2, DISP2, DISP3, DIXDC1, DKKL1, DLC1, DLEC1, DLEU7,
DLG2, DLG3, DLGAP1, DLGAP3, DLGAP4, DLX1, DLX4, DLX6-AS1, DMBX1, DMRTC1, DMTN, DNAH12, DNAH2, DNAH3, DNAH5, DNAH6, DNAI1, DNAI2, DNAJB5, DNAJC13, DNAJC27-AS1, DNAJC5G, DNAJC6, DNAJC7, DNAJC9,
DNAL4, DNALI1, DNASE1L3, DNHD1, DNM1L, DNM1P35, DNMT3A, DNPEP, DOCK1, DOCK2, DOCK6, DOCK9, DOK3, DOK5, DOLK, DOP1A, DOT1L, DPEP2, DPF3, DPH1, DPH6-DT, DPM1, DPP3, DPP6, DPT,
DPY19L1, DPY19L3, DRC3, DRC8, DRC9, DRD2, DRD4, DRGX, DSCAM, DSE, DST, DSTYK, DTD2, DTHD1, DTNA, DTNB, DTX2, DTX3, DTX3L, DUOX1, DUOXA1, DUS1L, DUSP1, DUSP13B, DUSP29,
DUSP7, DUSP9, DUT, DVL3, DYNC2I2, DYNLL2, DYNLRB2, DYNLT1, DYNLT4, DYNLT5, DYRK2, DZANK1, DZIP1L, EAF1, ECHDC1, ECHDC2, ECM1, ECPAS, ECSIT, EDEM1, EDN1, EED, EEF1AKMT3, EEF1B2, EEF1G,
EEF2KMT, EFCAB13, EFCAB14, EFCAB3, EFCAB6, EFCAB9, EFNA3, EFNA4, EFNA5, EFNB1, EFNB3, EFR3A, EGF, EGFL6, EGFLAM, EGFR-AS1, EGLN2, EGR3, EHD4, EHF, EI24, EIF2AK4, EIF2S3, EIF3J, EIF4EBP1,
EIF4EBP3, EIF4ENIF1, ELAPOR1, ELAVL4, ELF3, ELK1, ELK3, ELMO1, ELMO2, ELMO3, ELMOD3, ELN, ELOVL1, ELOVL4, ELP5, EMB, EMC6, EMC9, EMCN, EME1, EML1, EML2, EML3, EML4, EN2,
ENAM, ENO2, ENO3, ENOX1, ENTPD1, ENTPD4, ENTPD5, ENTPD6, ENTREP2, EOGT, EOLA1, EOLA2, EOMES, EPAS1, EPB41, EPB41L2, EPCIP-AS1, EPDR1, EPG5, EPHA1-AS1, EPHA2, EPHA3, EPHA4, EPHA5, EPHA6,
EPHX1, EPN1, EPN2, EPN2-IT1, EPN3, EPS15L1, EPS8L2, EPS8L3, EQTN, ERBB3, ERC2, ERCC2, ERCC4, ERCC6-PGBD3, ERCC6L2, ERCC8, ERG, ERGIC1, ERN2, ERP27, ESD, ESPN, ESPNL, ESR1, ESRP1,
ESRRA, ESRRB, ESYT1, ETAA1, ETFA, ETFDH, ETFRF1, ETS1, ETS2, ETV3, ETV3L, ETV4, ETV5, EVA1C, EVI5L, EVL, EXOC3L2, EXOC6, EXOSC10, EXOSC9, EYA2, EYA3, EYA4, EYS, F2,
F2RL2, FAAH, FABP1, FABP5, FABP6, FAF1, FAM120A, FAM124B, FAM131B, FAM131C, FAM133CP, FAM13A, FAM168B, FAM170A, FAM186B, FAM209A, FAM209B, FAM20B, FAM217A, FAM217B, FAM221B, FAM222A, FAM227B, FAM228B, FAM229B,
FAM236A, FAM24B, FAM25A, FAM53C, FAM81A, FANCA, FAP, FAS, FASTKD2, FASTKD4, FAT2, FAXDC2, FBF1, FBH1, FBLIM1, FBLL1, FBLN1, FBN1, FBP2, FBXL15, FBXL19, FBXL6, FBXL9P, FBXO24, FBXO27,
FBXO44, FBXO8, FBXW10B, FBXW4, FCER2, FCGR3A, FCHO1, FCRL5, FCRL6, FCRLB, FDX1, FER1L4, FER1L5, FERMT1, FERMT2, FEZ1, FEZF1, FFAR3, FGD1, FGD2, FGD3, FGD4, FGF11, FGF14-IT1, FGF16,
FGF18, FGF4, FGF6, FGF8, FGFR1, FGFR2, FGR, FHAD1, FHL1, FHOD1, FHOD3, FIBP, FILIP1, FIS1, FKBP11, FKBP15, FKBP5, FKRP, FLAD1, FLJ12825, FLJ16124, FLJ37035, FLJ40194, FLJ42351, FLJ44313,
FLJ45513, FLNA, FLNB, FLT1, FLT4, FLYWCH1, FMN1, FMN2, FMNL1, FMO1, FMO4, FMOD, FNBP4, FNDC3A, FNDC9, FNIP1, FOXF2, FOXI1, FOXI2, FOXN3-AS1, FOXO1, FOXO3, FOXP2, FOXQ1, FOXR2,
FOXRED1, FRMD4B, FRMD6, FRMD6-AS2, FRMPD1, FRYL, FSCN3, FST, FSTL3, FTCDNL1, FTLP10, FTSJ3, FUBP3, FUNDC1, FUNDC2, FXYD1, FXYD2, FXYD4, FXYD6-FXYD2, FYN, FYRD1, FZD1, FZD4, FZD6, GABARAPL1,
GABARAPL2, GABRA2, GABRA3, GABRB2, GABRG2, GABRP, GAD2, GADD45A, GADD45G, GALE, GALNT1, GALNT13, GALNT14, GALNT18, GALNT2, GALNT4, GALNT5, GALNT6, GALNT8, GAMT, GAPDH, GAPVD1, GAREM2, GARIN3, GARIN4,
GARIN6, GARRE1, GART, GAS7, GATA4, GATM, GBA1, GBA1LP, GBE1, GBGT1, GBP5, GBX1, GCHFR, GCN1, GDAP1L1, GDF10, GDF5-AS1, GDPD1, GDPD2, GDPD5, GEMIN2, GEMIN4, GEMIN7, GFAP, GFOD2,
GFRA2, GFRA4, GGA3, GGCT, GGT7, GHITM, GHRHR, GHSR, GJA1, GJA4, GJB1, GJB3, GJB4, GJB5, GJC1, GJD2, GK, GLB1L2, GLCE, GLI1, GLI2, GLIPR1L2, GLIS1, GLIS2, GLIS3,
GLP1R, GLRA4, GLRX3, GLS, GLT8D1, GLUL, GLYCTK, GMFG, GMPPA, GMPR2, GNAI1, GNAS, GNAT1, GNB1, GNGT2, GNL2, GNPTAB, GOLGA1, GOLGA2, GOLGA4, GORAB, GOSR1, GPAT3, GPC6, GPD1,
GPD1L, GPD2, GPHA2, GPHRA, GPLD1, GPM6B, GPNMB, GPR107, GPR135, GPR137, GPR139, GPR152, GPR157, GPR15LG, GPR171, GPR20, GPR3, GPR37, GPR39, GPR52, GPR55, GPR6, GPR82, GPR87, GPRC5C,
GPS2, GPT, GPX1, GPX8, GRAMD1B, GRAMD1C, GRAMD2B, GRAP2, GRB7, GREM1, GRHL3, GRHPR, GRIA1, GRIA3, GRID1, GRIK1, GRIK1-AS2, GRIK2, GRIK3, GRIK4, GRIK5, GRIN2A, GRIN2D, GRINA, GRK6,
GRK7, GRM1, GRM2, GRPEL2, GSDMA, GSG1, GSN, GSTK1, GSTM5, GSTO1, GSTO2, GSTT1, GTF2E2, GTF2H1, GTF3C1, GTPBP8, GUCA2A, GUCY1B1, GUCY1B2, GUCY2EP, GUCY2F, GYS2, GZF1, GZMA, GZMB,
H1-0, H2AC25, H3-3A, H4C2, H6PD, HABP2, HACL2, HADHB, HAND2, HAO2, HARS2, HAS2-AS1, HAUS4, HAUS6, HAUS7, HAVCR1, HAVCR2, HBD, HCRTR1, HDAC11, HDAC4, HDAC5, HDAC6, HDAC7, HDAC8,
HDC, HDGF, HEATR3, HEATR6, HECTD2, HECTD4, HECW1, HEG1, HELQ, HELZ, HEMGN, HEMK1, HEPH, HERC2, HERC3, HERC5, HES1, HGF, HGFAC, HHATL, HHLA1, HHLA2, HINFP, HINT2, HIPK1,
HIRA, HIVEP3, HK1, HKDC1, HLA-B, HLA-C, HLA-DPA1, HLA-DQB1, HLA-DRA, HLA-DRB1, HLA-DRB5, HLA-DRB6, HLA-L, HLF, HMBS, HMGA1, HMGA2, HMGCL, HMGCR, HMHB1, HMOX2, HMX2, HMX3, HNF1B, HNF4A,
HNRNPH2, HNRNPL, HNRNPM, HNRNPU, HNRNPUL2-BSCL2, HOMER2, HOOK1, HOTAIR, HOXA11, HOXA13, HOXC13, HOXC4, HOXC5, HOXC6, HOXD3, HP, HP1BP3, HPN, HPS1, HPS3, HPX, HRC, HRCT1, HRH2, HRH4,
HRK, HROB, HS1BP3, HS2ST1, HS3ST2, HS3ST3A1, HS3ST3B1, HS3ST6, HSD11B2, HSD17B10, HSD17B4, HSD17B8, HSD3B7, HSP90B1, HSPA1A, HSPA2, HSPB2, HSPB2-C11orf52, HSPB8, HSPH1, HTATIP2, HTATSF1, HTR3C, HTR4, HTR6,
HUWE1, HYAL2, HYDIN, HYI, HYLS1, IAPP, ICA1, ICA1L, ICAM1, ID3, IDH3A, IFI16, IFNK, IFRD1, IFT122, IFT27, IFT38, IFT43, IFT70B, IGBP1, IGF1, IGF2, IGFBP4, IGFBP6, IGFN1,
IGHE, IGSF1, IGSF21, IGSF8, IGSF9, IGSF9B, IKBIP, IKBKB, IKBKE, IKZF1, IKZF3, IKZF4, IL10, IL11, IL11RA, IL12B, IL18R1, IL18RAP, IL19, IL1B, IL1R2, IL1RAP, IL1RN, IL21R, IL22,
IL23A, IL2RA, IL32, IL33R, IL36A, IL5RA, IL9, IMMP1L, IMP3, IMPACT, IMPDH1, IMPDH2, IMPG2, INF2, ING2, INHBB, INIP, INKA2, INMT, INMT-MINDY4, INPP1, INPP5J, INPP5K, INS-IGF2, INSC,
INSIG2, INSRR, INSYN1, INSYN2B, INTS1, INTS10, INTS5, INTU, IP6K1, IP6K3, IPO13, IPO5, IPO8, IPO9, IQCF2, IQCF6, IQCH, IQCH-AS1, IQSEC1, IQSEC2, IRAK1, IRF4, IRF8, IRX3, IRX6,
ISCU, ISG15, ISG20, ISYNA1, ITCH, ITFG1, ITGA10, ITGA11, ITGA2B, ITGA4, ITGA5, ITGA6, ITGA9, ITGAD, ITGB2, ITGB6, ITGBL1, ITIH1, ITIH3, ITM2C, ITPA, ITPKC, ITSN1, IVL, IZUMO1,
JAG1, JAK3, JAM3, JARID2, JDP2, JHY, JMJD1C, JMY, JPH2, JUP, KALRN, KANK1, KANK3, KANSL1-AS1, KANSL1L, KANSL3, KARS1, KAT14, KAT6A, KAT8, KATNAL2, KATNBL1, KATNIP, KAZN, KBTBD12,
KBTBD7, KCNA7, KCNAB1, KCNAB2, KCNAB3, KCNE4, KCNE5, KCNG1, KCNG4, KCNH1, KCNH5, KCNH7, KCNIP2, KCNIP3, KCNJ12, KCNJ15, KCNJ16, KCNJ8, KCNK1, KCNK13, KCNK2, KCNK4, KCNK9, KCNMB1, KCNMB2,
KCNN1, KCNQ1, KCNQ2, KCNS2, KCNS3, KCNU1, KCTD11, KCTD15, KCTD18, KCTD2, KCTD6, KCTD9, KDELR3, KDM1B, KDM2A, KDM4B, KDM5B, KDM6A, KDSR, KEL, KHDC4, KHDRBS3, KHNYN, KIAA0408, KIAA0586,
KIAA1217, KIAA1549L, KIAA1671, KIF12, KIF13B, KIF15, KIF16B, KIF18B, KIF19, KIF1A, KIF21A, KIF24, KIF26B, KIF2C, KIF5A, KIF5C, KIF9, KIRREL3, KIRREL3-AS2, KISS1, KIT, KLC2, KLC3, KLC4, KLF10,
KLF15, KLF6, KLF7, KLF8, KLF9, KLHDC8B, KLHL2, KLHL24, KLHL29, KLHL3, KLHL32, KLHL34, KLHL35, KLHL36, KLHL38, KLK14, KLK9, KMO, KMT2E, KMT5A, KNG1, KPLCE, KPRP, KPTN, KRABD3,
KRCC1, KREMEN1, KRR1, KRT14, KRT19, KRT27, KRT35, KRT37, KRT39, KRT4, KRT76, KRT78, KRT8, KRT81, KRT85, KRT86, KRTAP10-5, KRTAP10-8, KRTAP15-1, KRTAP17-1, KRTAP19-5, KRTAP2-4, KRTAP23-1, KRTAP29-1, KRTAP4-1,
KRTAP4-5, KRTCAP3, KSR1, L3MBTL1, LACTB, LAGE3, LAMA3, LAMA5, LAMB1, LAMB2, LAMB3, LAMP5, LAMTOR1, LANCL3, LAPTM4A, LAPTM5, LARGE2, LARP1, LARP6, LASP1, LASP1NB, LATS1, LCE1A, LCE1B, LCE1E,
LCE3A, LCE5A, LCK, LCN1, LCN2, LCP1, LCP2, LDB3, LDLR, LDLRAD4, LEAP2, LEF1, LELP1, LEPR, LFNG, LGALS2, LGALS9, LGALSL, LGI1, LGR6, LHFPL1, LHFPL3-AS1, LHX2, LHX4, LHX6,
LILRA4, LILRA5, LIMCH1, LIME1, LIMS1, LINC00208, LINC00251, LINC00307, LINC00310, LINC00323, LINC00381, LINC00410, LINC00426, LINC00462, LINC00473, LINC00486, LINC00502, LINC00520, LINC00548, LINC00558, LINC00598, LINC00609, LINC00624, LINC00635, LINC00639,
LINC00642, LINC00649, LINC00667, LINC00671, LINC00701, LINC00838, LINC00880, LINC00881, LINC00926, LINC00938, LINC00951, LINC01559, LINC01621, LINC02381, LINC02912, LINC03040, LINC03122, LINGO4, LIPM, LIPT1, LLGL2, LLPH, LMF1, LMF2, LMNA,
LMO7, LMX1B, LNX1, LNX1-AS1, LOC100128361, LOC100128531, LOC100129046, LOC100129138, LOC100129148, LOC100129175, LOC100129345, LOC100130744, LOC100131691, LOC100132078, LOC100132735, LOC100192426, LOC100287944, LOC100288911, LOC100499489, LOC100505474, LOC100505782, LOC100505795, LOC100505835, LOC100505841, LOC100505918,
LOC100506124, LOC100506207, LOC100506469, LOC100506472, LOC100506499, LOC100506801, LOC100506804, LOC100507140, LOC100507217, LOC100507346, LOC100507472, LOC100507547, LOC100507557, LOC100652768, LOC100652824, LOC101059948, LOC148696, LOC151121, LOC151475, LOC152225, LOC283038, LOC283335, LOC283692, LOC284009, LOC284023,
LOC284865, LOC284950, LOC285000, LOC285692, LOC286370, LOC388813, LOC389895, LOC399715, LOC400548, LOC400794, LOC400940, LOC401177, LOC401320, LOC441204, LOC494150, LOC541472, LOC642366, LOC643355, LOC643441, LOC643623, LOC646736, LOC646862, LOC649133, LOC728084, LOC728637,
LOC728730, LOC728743, LONRF3, LOXHD1, LOXL2, LOXL4, LPCAT2, LPCAT4, LPIN2, LPIN3, LPL, LPO, LPP, LRATD2, LRBA, LRFN1, LRFN4, LRFN5, LRGUK, LRIG2, LRP1, LRP3, LRP8, LRPPRC, LRRC1,
LRRC18, LRRC25, LRRC30, LRRC32, LRRC36, LRRC37A11P, LRRC3B, LRRC43, LRRC46, LRRC52, LRRC7, LRRC71, LRRC73, LRRC8C, LRRC9, LRRK1, LRRTM4, LRTM1, LRTM2, LSM14B, LSMEM2, LTAP1, LTB, LTBP1, LTBP4,
LTBR, LUC7L, LUZP2, LY6G6C, LY6G6E, LY75, LYLDT1, LYPD6, LYPD6B, LYPLA2, LYRM2, LZIC, LZTS1, MACF1, MACROD2, MACROD2-AS1, MADD, MAEA, MAF1, MAFB, MAGEB1, MAGEB5, MAGED2, MAGI1, MAGI2,
MAGIX, MAL, MAL2, MAMDC4, MAML2, MAN1B1, MAN1C1, MAN2A1, MAN2B1, MAN2C1, MANF, MAP1A, MAP1LC3A, MAP2, MAP2K1, MAP2K3, MAP2K5, MAP2K7, MAP3K12, MAP3K14-AS1, MAP3K4, MAP4, MAP4K1, MAP4K2, MAP4K4,
MAP7, MAP7D2, MAPDA, MAPK11, MAPK12, MAPK3, MAPK4, MAPK8, MAPK8IP1, MAPK8IP2, MAPK8IP3, MAPKAPK3, MAPKBP1, MAPRE2, MAPRE3, MAPT, MARCHF10, MARCHF3, MARCHF9, MARCKS, MARK3, MARS1, MASP1, MAST1, MAST2,
MAST4, MATN2, MATR3, MAVS, MAX, MB, MBD1, MBD5, MBD6, MBNL2, MBNL3, MBP, MBTPS1, MCF2L2, MCHR1, MCIDAS, MCM3AP, MCM5, MCM9, MCMDC2, MCRIP2, MCTP2, MDH1, MDM2, MDN1,
ME3, MED10, MED12, MED13, MED13L, MED15, MED24, MED25, MED27, MED6, MEF2A, MEF2C, MEG3, MEI1, MEIOC, MEIS1-AS3, MEOX1, MESD, METRN, METRNL, METTL13, METTL21EP, METTL26, MEX3A, MEX3B
